ectoderm development (GO:0007398)
Danio rerio, FishEnrichr library GO Biological Process GeneRIF Predicted zscore

Set type: genes predicted for the term from their co-expression with genes already linked to it

Genes (83):
- ackr3b (atypical chemokine receptor 3b)
- ajuba (ajuba LIM protein)
- akap12b (A-kinase anchoring protein 12b)
- alcamb (activated leukocyte cell adhesion molecule b)
- amotl2a (angiomotin like 2a)
- apela (apelin receptor early endogenous ligand)
- arf1 (ARF GTPase 1)
- bmp2b (bone morphogenetic protein 2b)
- boc (BOC cell adhesion associated, oncogene regulated)
- ccnd1 (cyclin D1)
- cdon (cell adhesion associated, oncogene regulated)
- cdx4 (caudal type homeobox 4)
- cemip2 (cell migration inducing hyaluronidase 2)
- cers2b (ceramide synthase 2b)
- col18a1a (collagen type XVIII alpha 1 chain a)
- col1a1a (collagen, type I, alpha 1a)
- crabp2b (cellular retinoic acid binding protein 2, b)
- creb3l2 (cAMP responsive element binding protein 3 like 2)
- ctnna1 (catenin alpha 1)
- cyp26a1 (cytochrome P450 family 26 subfamily A member 1)
- ddx39ab (DExD-box helicase 39Ab)
- dld (deltaD)
- dlx3b (distal-less homeobox 3b)
- dvl2 (dishevelled segment polarity protein 2)
- efnb2b (ephrin B2b)
- eif4ebp3l (eukaryotic translation initiation factor 4E binding protein 3, like)
- elavl1a (ELAV like RNA binding protein 1a)
- ephb4b (eph receptor B4b)
- etv4 (ETS variant transcription factor 4)
- fbl (fibrillarin rRNA 2'-O-methyltransferase)
- fgf3 (fibroblast growth factor 3)
- fgfr1a (fibroblast growth factor receptor 1a)
- foxa3 (forkhead box A3)
- frem1b (Fras1 related extracellular matrix 1b)
- fzd7a (frizzled class receptor 7a)
- gata6 (GATA binding protein 6)
- gli2a (GLI family zinc finger 2a)
- gpc4 (glypican 4)
- gsc (goosecoid)
- gspt1l (G1 to S phase transition 1, like)
- hdac1 (histone deacetylase 1)
- her1 (hairy-related 1)
- hes3 (hes family bHLH transcription factor 3)
- hmcn2 (hemicentin 2)
- id1 (inhibitor of DNA binding 1, HLH protein)
- igf2bp1 (insulin like growth factor 2 mRNA binding protein 1)
- ism1 (isthmin 1)
- krt8 (keratin 8)
- lamb1a (laminin subunit beta 1a)
- lft1 (lefty1)
- metap2b (methionyl aminopeptidase 2b)
- ncaph (non-SMC condensin I complex, subunit H)
- net1 (neuroepithelial cell transforming 1)
- nog1 (noggin 1)
- nucleolin (nucleolin multifunctional protein)
- panx1a (pannexin 1a)
- pard6gb (par-6 family cell polarity regulator gamma b)
- pcna (proliferating cell nuclear antigen)
- pes1 (pescadillo ribosomal biogenesis factor 1)
- pip5k1aa (phosphatidylinositol-4-phosphate 5-kinase, type I, alpha, a)
- plod1a (procollagen-lysine, 2-oxoglutarate 5-dioxygenase 1a)
- rac1a (Rac family small GTPase 1a)
- ror2 (receptor tyrosine kinase-like orphan receptor 2)
- ryk (receptor like tyrosine kinase)
- sae1 (SUMO1 activating enzyme subunit 1)
- sfrp1a (secreted frizzled-related protein 1a)
- slc16a1b (solute carrier family 16 member 1b)
- slc43a1a (solute carrier family 43 member 1a)
- smarca4a (SWI/SNF related BAF chromatin remodeling complex subunit ATPase 4a)
- smo (smoothened, frizzled class receptor)
- snai1a (snail family zinc finger 1a)
- snu13b (SNU13 homolog, small nuclear ribonucleoprotein b (U4/U6.U5))
- sox19a (SRY-box transcription factor 19a)
- ssrp1a (structure specific recognition protein 1a)
- tbx16 (T-box transcription factor 16)
- tp53 (tumor protein p53)
- utp25 (UTP25 small subunit processor component)
- vangl2 (VANGL planar cell polarity protein 2)
- wee1 (WEE1 G2 checkpoint kinase)
- wls (Wnt ligand secretion mediator)
- wnt5b (wingless-type MMTV integration site family, member 5b)
- yap1 (Yes1 associated transcriptional regulator)
- ybx1 (Y box binding protein 1)
